# CONGENITAL DISORDER OF GLYCOSYLATION, TYPE Ii

Organism: Homo sapiens
Source: DisGeNET, all sources
Class: Disease or Syndrome

Score 0.3 or more (1):
- ALG2 (ALG2 alpha-1,3/1,6-mannosyltransferase)

Score below 0.1, mostly text-mined (5):
MAN1B1, COG1, COG4, SLC39A8, COG8

UMLS: C1842836
